Organism: Mus musculus
Source: Gene Ontology annotations
Aspect: biological process
Evidence codes: IEA electronic annotation; IMP mutant phenotype; ISO sequence orthology

Genes annotated directly (6):
- Atp2b2 (ATPase, Ca++ transporting, plasma membrane 2): acts upstream of or within, IMP (occurs in cerebellum) PMID:3038581; IMP (occurs in cerebellum) PMID:7518067
- Nppb (natriuretic peptide type B): involved in, ISO
- Npr2 (natriuretic peptide receptor 2): involved in, IMP PMID:15722353
- Pde5a (phosphodiesterase 5A, cGMP-specific): acts upstream of or within, IMP (occurs in ovary) PMID:19474061; IMP (occurs in lung) PMID:20511540
- Pde9a (phosphodiesterase 9A): involved in, IEA; ISO
- Rora (RAR-related orphan receptor alpha): acts upstream of or within, IMP (occurs in cerebellum) PMID:7518067

Genes annotated directly: involved in, ISO; IEA (6):
Nppa, Rundc3a, Adnp, Gucy2f, Guca2b, Gucy2e

Further genes annotated to more specific terms (16):
Pde10a, Pde2a, Gucy2g, Ostn, Gucy1a1, Ednrb, Gucy1a2, Npr1, Gucy1b1, Gucy2c, Pde1a, Gucy1b2, Nppc, Gucy2d, Gnat1, Npr3

GO term: cGMP metabolic process
The chemical reactions and pathways involving cyclic GMP, guanosine 3',5'-phosphate.
Identifier: GO:0046068
Synonyms: cGMP metabolism
Parent terms: is a purine ribonucleotide metabolic process; is a cyclic purine nucleotide metabolic process
Child terms with annotated genes: cGMP biosynthetic process (17); cGMP catabolic process (6)
